Organism: Bos taurus
Source: Gene Ontology annotations
Aspect: biological process
Evidence codes: IBA biological aspect of ancestor; IEA electronic annotation; ISS sequence or structural similarity

Genes annotated directly (7):
- A0A3Q1MWG2: involved in, IBA
- ALK (ALK receptor tyrosine kinase): involved in, IBA
- FGF20 (fibroblast growth factor 20): involved in, IEA
- ID2 (inhibitor of DNA binding 2): acts upstream of negative effect, ISS
- METTL14 (methyltransferase 14, N6-adenosine-methyltransferase non-catalytic subunit): involved in, IEA
- MOSMO (modulator of smoothened): involved in, IEA
- YWHAG (tyrosine 3-monooxygenase/tryptophan 5-monooxygenase activation protein gamma): involved in, ISS

Further genes annotated to more specific terms (44):
- A0AAF6ZDH4
- ADRA2B (adrenoceptor alpha 2B)
- ARHGEF2 (Rho/Rac guanine nucleotide exchange factor 2)
- ASCL1 (achaete-scute family bHLH transcription factor 1)
- BEND6 (BEN domain containing 6)
- BMP7 (bone morphogenetic protein 7)
- BRINP1 (BMP/retinoic acid inducible neural specific 1)
- BRINP2 (BMP/retinoic acid inducible neural specific 2)
- BRINP3 (BMP/retinoic acid inducible neural specific 3)
- CNTN4 (contactin 4)
- DISP3 (dispatched RND transporter family member 3)
- DIXDC1 (DIX domain containing 1)
- DLX2 (distal-less homeobox 2)
- ECT2 (epithelial cell transforming 2)
- EDNRB (endothelin receptor type B)
- HES1 (hes family bHLH transcription factor 1)
- HEY1 (hes related family bHLH transcription factor with YRPW motif 1)
- HEYL (hes related family bHLH transcription factor with YRPW motif like)
- IMPACT (impact RWD domain protein)
- KCTD11 (potassium channel tetramerization domain containing 11)
- LRRK2 (leucine rich repeat kinase 2)
- MAP3K13 (mitogen-activated protein kinase kinase kinase 13)
- MED1 (mediator complex subunit 1)
- MEF2C (myocyte enhancer factor 2C)
- MMD
- MMD2
- NCOA1 (nuclear receptor coactivator 1)
- NEUROD1
- NEUROD2
- NEUROG1 (neurogenin 1)
- PCP4 (Purkinje cell protein 4)
- POU4F2 (POU class 4 homeobox 2)
- PROX1 (prospero homeobox 1)
- PTBP1 (polypyrimidine tract binding protein 1)
- RESTB (RE1 silencing transcription factor B)
- S100B (S100 calcium binding protein B)
- SHH (sonic hedgehog signaling molecule)
- SIN3A (SIN3 transcription regulator family member A)
- SIX3 (SIX homeobox 3)
- TRIM32 (tripartite motif containing 32)
- TUNAR
- VWC2 (von Willebrand factor C domain containing 2)
- ZC4H2 (zinc finger C4H2-type containing)
- ZEB1 (zinc finger E-box binding homeobox 1)

GO term: regulation of neuron differentiation
Any process that modulates the frequency, rate or extent of neuron differentiation.
Identifier: GO:0045664
Parent terms: is a regulation of cell differentiation
Regulates: regulates neuron differentiation
Child terms with annotated genes: regulation of neuron maturation (3); regulation of mechanoreceptor differentiation (1); negative regulation of neuron differentiation (15); positive regulation of neuron differentiation (26); regulation of photoreceptor cell differentiation (1); regulation of amacrine cell differentiation (2); regulation of dopaminergic neuron differentiation (2); regulation of forebrain neuron differentiation (2)
